# chorion-containing eggshell formation (GO:0007304)

Organism: Drosophila melanogaster
Source: FlyEnrichr library GO Biological Process GeneRIF Predicted zscore
Set type: genes predicted for the term from their co-expression with genes already linked to it

Genes (44):
Dad Inx2 pyr ths Cip4 sog ogre modSP EcR PKD ed Inx3 18w sano vari DCP2 ci Sxl ewg Pkn PlexB Nrg fz2 dally Nrx-IV
sinu shg tkv drpr Eph wnd bowl Pcf11 AGO1 Fas3 dlg1 Egfr noc dlp PlexA if Sdc Rtnl1 ltl
